Organism: Homo sapiens
Source: DisGeNET, all sources
Class: Acquired Abnormality

Score below 0.1, mostly text-mined (16):
- SMS (spermine synthase)
- RSS
- MLH1 (mutL homolog 1)
- CEACAM5 (CEA cell adhesion molecule 5)
- CSF2 (colony stimulating factor 2)
- GNA12 (G protein subunit alpha 12)
- GRN (granulin precursor)
- LAMC2 (laminin subunit gamma 2)
- MECP2 (methyl-CpG binding protein 2)
- RECQL4 (RecQ like helicase 4)
- ENOSF1 (enolase superfamily member 1)
- AZIN2 (antizyme inhibitor 2)
- RASSF6 (Ras association domain family member 6)
- GADL1 (GAD like acidic amino acid decarboxylase 1)
- TMC6 (transmembrane channel like 6)
- MIR1193 (microRNA 1193)

Disease: Surgically-Created Resection Cavity
UMLS: C1515091
